Organism: Rattus norvegicus
Source: Alliance of Genome Resources disease annotations
Evidence codes: IEA electronic annotation

Associated genes (1):
- Idua (alpha-L-iduronidase): implicated via orthology, IEA based on IDUA (Hsa)

Disease: Scheie syndrome
A mucopolysaccharidosis characterized by corneal clouding, facial dysmorphism and normal lifespan.
Identifier: DOID:0060222
Synonyms: MPS1-S; MPS5; MPS V; mucopolysaccharidosis 5; mucopolysaccharidosis I S; mucopolysaccharidosis Is
Parent terms: is a mucopolysaccharidosis I; is a syndrome
